TRAIL-activated apoptotic signaling pathway
Bos taurus, Gene Ontology annotations

An extrinsic apoptotic signaling pathway initiated by the binding of the ligand TRAIL (tumor necrosis factor-related apoptosis-inducing ligand) to a death receptor on the cell surface.

Identifier: GO:0036462
Synonyms: TRAIL-activated extrinsic apoptotic signaling pathway; TRAIL-induced apoptotic signaling pathway; tumor necrosis factor-related apoptosis-inducing ligand apoptotic signaling pathway
Parent terms: is a extrinsic apoptotic signaling pathway via death domain receptors
Aspect: biological process
Evidence codes: IBA biological aspect of ancestor; IEA electronic annotation

Genes annotated directly (3):
- FADD (Fas associated via death domain): involved in, IEA
- LOC510798 (tumor necrosis factor receptor superfamily member 6): involved in, IBA
- TRADD (TNFRSF1A associated via death domain): involved in, IEA
